Organism: Homo sapiens
Source: Harmonizome dataset GO Biological Process Annotations 2015
Set type: biological process

Genes (63):
MAPK14, EHHADH, PCCB, CROT, PPARGC1A, ETFDH, CPT1C, PHYH, ABCD2, MMUT, PEX2, CPT1B, HADH, POR, PCCA, HSD17B4, PEX7, ACADL, ACOX1, PPARG, PRKAA1, ABCD3, SLC27A2, CPT1A, ACOXL,
ACADM, AMACR, ECI1, DECR1, ADIPOR1, SCP2, ADIPOR2, ACAA1, CRAT, CPT2, PEX13, BDH2, HACL1, LEP, ACOX3, SESN2, HAO1, ACAD11, ALOX12, GCDH, CYP4V2, ACADVL, ACOT8, MMAA, ACSM1,
PPARD, SLC25A17, ECH1, HAO2, ACADS, ACOX2, ADIPOQ, ECHS1, HADHB, ABCD1, HADHA, MCEE, ADH7

Set: fatty acid oxidation
The removal of one or more electrons from a fatty acid, with or without the concomitant removal of a proton or protons, by reaction with an electron-accepting substance, by addition of oxygen or by removal of hydrogen. (Gene Ontology, GO_0019395)
Link: http://amigo.geneontology.org/amigo/term/GO:0019395
